# FIGLA

Organism: Homo sapiens
Source: Harmonizome dataset JASPAR Predicted Human Transcription Factor Targets 2025
Set type: transcription factor
Association: target gene-transcription factor associations predicted using known transcription factor binding site motifs
Measurement: association by computational motif search

Genes (2500):
KRTAP5-7, KRTAP4-6, KRTAP4-3, PTBP1, KRTAP4-11, LILRA6, KRTAP5-2, SRMS, VDR, KRTAP4-1, KRTAP4-12, KRTAP5-11, CCDC166, FXYD2, H3C7, ZNF835, CENPS-CORT, GPS1, MOCOS, PADI6, USP48, KRTAP4-4, GTPBP6, KRTAP4-5, SLC39A13-AS1,
ANXA8L1, RGS9BP, TRPV3, H4C15, GRK1, KRTAP4-8, TBC1D3G, GALP, GET4, SCGB1C2, CLUL1, ASTL, TMEM52, DNER, HNF1A, LRRC26, JAKMIP3, ANO9, AURKAIP1, SCGB1D1, CCDC154, CEP295NL, RERE, SLC1A6, AK8,
ADAMTS13, CYP26A1, SFTPA2, SPINK9, CHTF18, COLEC12, FKBP5, TBC1D3I, KRTAP5-4, RIMBP3C, RIMBP3, CABP4, MRPL41, DUT-AS1, KRTAP4-2, KRTAP16-1, CRYZ, LINC02893, ZNF565, FZR1, LDLRAD1, KRTAP9-7, PIM2, SLC4A1, ITSN2,
OR2V1, SH3BP5, SCYGR7, CST5, LDHAL6A, YDJC, KLHL30, SLC52A3, PRAP1, MAB21L4, WFIKKN1, SDF4, RNF14, PSG8, MAMDC4, SAP25, CALY, ZNF138, SULT2B1, CBFA2T3, BTBD17, CD164L2, SFTPB, SUV39H1, FFAR3,
KCNG2, TAS1R3, SFTPA1, H2AC11, PRKAR1B, EGFL7, SLC26A6, CFAP298, CFAP298-TCP10L, RGS14, DYM, TGFBRAP1, KRT80, CNRIP1, SLC47A2, SCT, SBF1, HID1, DDTL, SLURP2, RAPSN, ENTHD1, PROC, KRTAP1-5, ADM5,
IQSEC2, SPAG8, BUB1B-PAK6, PPP1R1B, FHL2, LRRC47, ZP4, ARL6IP4, POLK, LEFTY2, LRFN4, RNF186, DDX18, SPNS1, RPUSD4, SIRAL1, TYW3, AMDHD2, P2RX5, LAMP1, MACROD1, MPC1L, TEX28, TKTL1, DCDC2C,
TMEM213, KRTAP9-9, MROH6, CERS3, KCNJ11, KRTAP9-2, KIF12, BRF1, SCARB1, PCDHA6, GINS2, FYB2, ZNF324, SGPP2, LY6D, PLA2G2F, SLURP1, RFX2, KPNA7, GOLT1A, KCTD11, TMEM86B, EIF3G, CIB4, MAFK,
IGFN1, BRICD5, MORN3, SLC46A1, P2RY8, PLCXD1, AWAT2, C1QTNF1, LPIN1, KYAT1, SCYGR5, AAAS, DENND2D, CYTH3, LRRC37A3, PRDM4, SLC24A4, GPD1, RHOD, PLXNB3, RRAGC, GGACT, SLC12A8, CAPN8, SYT12,
SLC48A1, FAAP100, TENT5B, TMEM238L, GPM6B, KRTAP11-1, CDHR4, SPTBN5, EPX, CLPTM1L, GNB1, KRTAP12-2, RGPD1, NANOS1, FARP1, TLR9, SEMA3B, PGA3, CYP4F3, TSTD1, RAX2, ERLN, FOXN1, KLK14, CDH15,
HAGHL, PRSS53, PICK1, AK1, MFNG, NLRP5, APOA5, FAM9A, DERL3, ARSI, DHX58, PLIN5, RTKN2, UQCC2, SFT2D3, MYEOV, ASB2, YIPF2, PTPMT1, PRTN3, PLD6, FZD9, TBC1D28, TERT, NPM3,
CGREF1, PGLYRP4, SLC1A7, TERB1, IGF2R, LIMK1, SLC25A34, CSDC2, RGS8, CTRB1, OBSL1, TEKT5, POU2AF1, CCNDBP1, TPSG1, NAALADL1, KRT15, CERCAM, ZBED1, PTCRA, TEX38, DHRSX, MPG, STOML1, EFNA3,
PML, ZBTB47, CYB561D1, DMPK, CHODL, TACR1, PKD2L1, NPM2, LIME1, SEC14L3, TTLL10, IL2RB, TDRD5, DUSP12, NUP50, LILRA5, FAM124B, CHLSN, DNPH1, CKMT2, CTSD, GALNS, OR9A4, STAB1, USP32,
LMBR1, CPT1A, ZMAT3, LY6E, DGCR6L, INO80, ZNF814, KRTAP1-3, PABPN1L, DRD5, ZBP1, EPN3, NTMT1, TOR4A, ALK, PAPLN, TACR3, PVALEF, MZB1, HRAS, MTM1, EIF4EBP3, SLC4A3, STAT5A, HOOK3,
TADA2B, NPPA, CLPS, TSPAN32, MSANTD1, GPRC5C, MYO7A, PXDNL, CD79B, PRR18, MYOC, STK39, TRAPPC9, BCAS3, SYNRG, CPLX3, TBC1D3, RPUSD1, PICALM, TBC1D3B, RIOX2, TSR3, MYBBP1A, UQCR11, GNPTG,
DDN, UBQLN3, KRTAP5-1, F8A3, FAM184B, ELANE, WT1, CIART, BTNL9, ANKRD37, ASMTL, RBMY1D, CCDC169-SOHLH2, SACK1F, EXD3, MLIP, IGFALS, CYP4B1, MX1, FLT3LG, CEP131, NOXA1, MFSD8, TTC24, SHANK2,
SEL1L3, ILDR1, TIPE2, SERINC4, TAC3, WFDC5, ZNF782, PLCG2, CST4, SLC7A4, DAND5, APOL5, KRTAP9-1, KRTAP9-4, EPPK1, HMMR, KLHL23, LTB4R, GHRH, FXYD7, RXRA, AIRE, CDK10, TPSD1, EBNA1BP2,
SCNN1G, CELA3A, LRRC8E, PLEKHG7, DNMT3L, SPSB1, CIDEB, TMEM238, VPS72, H2BK1, SPMIP5, AZIN1, NRIP3, ERCC3, KCNH8, UBTD1, CSTB, STRBP, EIF2AK2, SLC25A12, METAP1D, CSP2, EPB41L1, AGXT, SLC22A2,
SCUBE2, SLCO1A2, CGB1, ITM2C, DNAJC18, PRAMEF19, ATAT1, AKR1B10, CIDEC, RORC, FIGLA, MCTP1, TRAPPC2L, NAPRT, SLC28A1, LHB, TMEM210, GPR179, MMRN2, ADAMTS18, CYSRT1, LCK, SPTB, SP8, ATP1A4,
GALR3, APOBR, MOGAT3, F7, LYZL6, LRRC55, TTC39A, NCMAP, NEK10, FAM167A, SLC22A17, SCARA5, SPSB3, COX7A1, DSG1, UQCC3, IL7, NHLRC3, ECI1, PLEKHD1, PPM1N, BEST4, SMTNL2, GPR37L1, DOK7,
PIRT, COMMD7, APOBEC3F, CCER2, CEP170B, PROP1, SAPCD2, UCMA, PDE4C, ZNF70, SQOR, PRAMEF18, SCYGR1, ALPP, BCL2L10, SCRIB, MAP7, DHH, TPSB2, RHOT2, HS3ST1, LPAR2, CARD9, PSG11, ADAM29,
NMRK2, IL17C, NFRKB, RNASE1, GRIFIN, RPEL1, PMVK, FBXW4, FN3K, NRAS, CELF1, P3H4, NRN1, NDUFS3, RAB4A, DSCAML1, GKN1, PTCHD3, SLC41A2, PDF, HRNR, JRK, POLG2, TIMM29, VPS26C,
SPPL3, GOLGA8B, MTUS1, PRND, IL34, RBM15B, CLCN7, VPS11, JOSD1, RAB11FIP1, ARC, SPMAP2, ARTN, HLA-DQB2, GOLGA8M, UBL4A, KBTBD3, DCDC2B, CUZD1, CCL17, LHFPL5, CRTAC1, PRKCSH, VILL, SLA2,
DACT2, CPZ, TRRAP, CALML4, ADIRF, RNF223, APOL2, MIS12, GATM, IL18BP, AFG2B, IFI27, SMARCB1, KRTAP4-9, OR6J1, FAM110A, PRELID2, TMC3, PIKFYVE, SLC43A2, FAM89B, PRLH, ABHD14A, TNIP1, LILRB5,
CCDC141, CCDC69, RAB18, GFRA4, SLC6A4, PARP9, MVP, MBL2, KLHL35, ANGPT4, TOLLIP, KLHL31, ZNF772, RANBP1, RNF25, PSMC3IP, SH2B2, DENND3, XKR4, TRIM32, ACER2, GPR39, SCYGR4, WDR97, CENPVL2,
BPNT1, NAT8, MMAB, SLC38A1, MLXIPL, CCDC106, COL6A2, ACY1, DLL1, CTAG1B, RSL1D1, ARHGAP22, LIMS2, DDX4, SHMT1, GPNMB, ETF1, KRTAP5-3, ABCA2, KRT78, RPL35, STK4, ARSG, KCNMB3, CHGA,
NT5DC3, PLCH2, APOA4, TEF, SOX10, NBEA, ARID3A, FA2H, TRAP1, CLTB, IRF5, MINDY4, BRME1, FNDC11, PRR20G, MAT1A, GADD45B, PTDSS2, KLRG2, S100A14, OR13J1, SSH3, OLFM2, SNRPA, GNPDA1,
CDKN2C, FAM131C, OTUD1, VN1R2, SELENOP, NPIPA6, ATIC, RRP7A, GTF3A, MAP7D2, EPS8L2, CDK5RAP3, SYCE1, KRTAP1-1, MRGPRF, RIPK2, KRTAP10-1, VWF, KIFC3, EPOR, FGF1, CYP24A1, PDZRN3, TRPC4AP, LHFPL3,
EDN3, RSAD2, PPAN-P2RY11, GAL3ST1, RAB3IL1, FZD4, VSIG10L, DBH, CTRB2, GADD45GIP1, RAMP1, SLC22A6, GNG13, CACNG5, PRKCB, OAT, EXOC3L1, PPM1F, PLD4, TMEM117, LRRN4CL, SOHLH1, MYG1, TAF11L9, TAF11L10,
CPEB4, KRTAP1-4, NKX6-3, KRTAP10-3, DND1, PDHX, CHRNA4, ZCCHC12, SLC6A16, PRSS8, ACSF2, CALML6, GRIK4, POLL, GMPPB, MMP28, CCDC30, RTN4R, HERPUD1, GDNF, RCCD1, MUC5B, GPR155, DNASE1L2, KREMEN2,
MOCS2, PTX4, MCF2L, PIGW, OR6T1, ARHGAP9, TGFBR3L, GDF15, ADAR, EOGT, PNPLA7, ATP6V1G1, FAM47E-STBD1, MYL10, KRT86, PHF10, RNF144B, MAN2C1, ZNG1A, PLPP7, CFAP157, HMBS, ABCB6, CDK20, MBTD1,
ALDH3B1, NDUFAF1, CACUL1, TCL1B, SYNJ2, PRKCA, HNRNPCL4, ABHD14B, SCAMP3, NTHL1, TBC1D3L, MCRIP1, FOXRED2, TMEM204, ZNF438, FAM178B, MIPEP, WASHC2A, WASHC2C, ACTN3, SLC38A6, FBN1, ZDHHC24, CNKSR3, HS3ST5,
RAB7B, OR10T2, PITX3, PVALB, SHD, UBE2M, USF1, DDO, VTA1, TRMT5, USP5, ARHGAP45, PEDS1, H3C13, TAF11L7, GPR152, PNO1, CH25H, KRTAP24-1, KRTAP13-2, MOGAT1, SMOC1, SACS, SPDYC, SMC6,
PES1, YPEL5, CD248, TMEM132E, EIF3H, DZIP1, BLOC1S3, KCNE4, USP2, PTH1R, CFAP100, PPP1R3B, CENPM, PNLDC1, KAT5, SMIM45, GOLIM4, GCC2, PNMA6E, ENO1, ILF3, POTEH, ZZZ3, DDI1, GPR143,
ABLIM1, GPHRA, COL9A2, VSTM1, IL3RA, TEKT2, EVPLL, CLEC4C, APOC2, GRTP1, SLFNL1, SUPT20HL2, PWWP2A, LGALS3BP, SLC7A8, CARNS1, PEX11A, USP38, JUP, ANXA7, PAIP1, CLCF1, MIF4GD, COL26A1, TNFAIP8L2-SCNM1,
SYCP3, ADTRP, COBL, NPPB, FGF22, TARP, TIMCC, CYP3A7-CYP3A51P, VBP1, KCNAB2, IL4, ZNF512B, WDR93, GNB1L, SHROOM2, LOC107987479, SLC49A3, LY6L, RTL10, GUCA1ANB-GUCA1A, NPC1, CHMP4C, FKBP10, LGALS9C, LRRN4,
OR2C1, KLHL18, RAPGEF1, BCL2L12, LY96, NEIL2, MESP2, C1QBP, PRR36, LRRC14, TRIM6-TRIM34, CATIP, MRPL12, P2RX2, IFRD1, C2CD4D, ENTPD8, HSD17B4, KDF1, BAIAP2L1, HOOK2, SEBOX, RNASE12, EDF1, DXO,
TNXB, TNR, RABGGTA, OPRK1, CLIC1, CABP5, ACADVL, PHOSPHO2, ACD, KRT16, MFSD6L, BOLL, TMEM182, ZNF679, TIMP2, CIB3, THEM5, TTC31, ATP6V1C2, HYOU1, KRTAP9-3, KRTAP9-6, MEIOB, SPINT1, FANCD2OS,
STEAP4, GABARAP, ITIH1, SCAP, GRN, MYO1D, ZFAND1, C1R, S100A9, SOWAHB, RLN2, SYNGR3, CELA1, MTA1, SLC28A3, MOGAT2, RAB26, PNKD, KNSTRN, SPRR1B, PAIP2B, PSIP1, UFC1, ZNF180, SIGLEC6,
SLC15A4, GJB1, WNT3A, PITPNM3, CELA3B, MUC6, CRB3, CCNJL, PPARA, OR5C1, DUXB, SACK1E, MPST, CSRP1, INHBA, FAM90A26, HLF, KNDC1, SPDYE1, RAB43, LRFN3, TINF2, RC3H1, CLDN9, HCN2,
UACA, MTMR7, CDK3, ZNF575, GLI2, RECQL4, CHURC1-FNTB, SLC22A8, HTR3C, TEX261, TMPRSS9, SF3B2, JADE3, KRT85, STX17, HEYL, IGFLR1, MCHR2, OR10H1, NSD2, NAXD, RETREG1, LRATD2, ABHD18, PACC1,
MARCHF5, CFAP210, TMEM121B, GARIN1B, HSFX4, CIMIP2B, SLC67A2, ADAM12, YBX2, PLA2G12A, SLC4A2, USP36, CEL, GDAP1, KIF16B, HSPBP1, CLEC18C, CGB8, JAKMIP1, IGFBP2, HHAT, SLC24A1, ROM1, RCC2, KLHL26,
CIRBP, GALT, TRIB3, PRDM15, CAMSAP3, NUDT14, SLC25A41, ATXN2, BBC3, PLEKHG3, NDUFS6, REXO2, ARAP1, PDZK1IP1, TIMM13, EMID1, GPX2, SAXO3, CAMKK2, NPY2R, PDSS2, SDR42E1, PPP1R13B, RSPH9, CYFIP1,
KRTAP3-1, LRRC7, ZNF750, EPHA6, ITGA11, ANTXRL, FAM111B, MRPL14, POLN, SHARPIN, ZNF85, SEC14L2, AEBP1, DSC3, SKI, XRRA1, IRGM, PROSER1, SSR1, TREH, EEF1D, TAGLN3, ELOF1, OTUD7A, KCNS2,
GRK6, RNF112, LRPAP1, TARS2, VIL1, KLHDC9, ICMT, KRT3, SMIM22, ZP3, KRT17, RASGEF1A, LYSMD4, HIP1, GOLT1B, FCN1, SPRN, PISD, ARL11, PRAM1, PSMB11, IPO9, LDAH, GEMIN7, APOL4,
GALNT18, PIK3R5, KCNH3, PTPN5, ZNF319, FRMPD1, TGM5, PADI2, SPDYE2B, SLC38A10, CPOX, ADGRV1, WNT5A, TMEM8B, DEFB123, MAGEC2, MS4A10, MNX1, CD37, DEF8, TMEM184C, POLR1A, EFR3B, DHRS2, KRTAP12-1,
FARSA, TXNDC16, TLDC2, MDFI, MPP2, MAP2K1, PSMF1, ATP2A3, LIMD1, TREML2, RNF7, RNF4, S100A2, GNG10, INSIG1, PDZK1, TIPIN, HMGN2, PRAMEF26, SLCO4C1, THRSP, CRY2, HAUS3, SLC39A5, ARSD,
SLC23A3, CEP19, MYEF2, FLII, DIRAS3, IMP4, KMT2E, ESRRB, LOC100996750, CCDC142, ATPAF1, TPST1, EPC2, ATP8A1, HYAL3, SLC25A3, TMEM176B, NANOS3, ADAM32, TMEM25, ZNF492, ZBTB6, LILRA4, CD5, PLEKHG6,
SMOC2, WEE2, AKAP5, SLC22A12, FRMD3, NDUFS2, BPIFA2, MTNR1B, LGALS7B, MAPKAP1, ZIC1, PRKCH, JAZF1, SYVN1, GZMB, NAA30, CREB3L1, STK24, GOLPH3, SAA2, C5, SRP9, SOCS1, GPR139, STON1-GTF2A1L,
LTA, MRC2, TBC1D2, SNUPN, F5, VSIG8, ST6GALNAC6, UXS1, SLC25A1, MYZAP, APOBEC3C, NSMCE4A, RBL1, UNC5CL, SPCS2, NADK, POMGNT1, PARVB, GBP1, MEAK7, CENPX, CAVIN1, NAA80, CCN6, SEPTIN12,
MYMK, SMIM31, ACP7, STMP1, OOSP4B, SMIM44, TMT1B, FIRRM, AGA-DT, IRF2-DT, H2AB2, SPDYE8, CADPS2, CPEB1, OGFR, ENTPD6, MPDU1, CHMP4B, WNT10A, MPHOSPH8, PLA2G2A, SPRYD3, ANAPC1, LYPD1, PSG3,
WWP2, TPTE2, USP14, NADSYN1, CFAP47, ZNF846, EGR4, DNASE1L1, LACRT, MIEN1, ALDH3B2, ACADSB, CREG1, SC5D, ZSCAN10, FAM163B, PLBD2, NLRC5, SMKR1, CSF2RB, TASP1, MORC1, MRPL40, NGB, MRPS24,
OR7G2, CMTM2, RASGEF1B, IL12A, GH2, VAC14, GRAPL, PIAS4, SDHD, GUCA2A, FAF1, MMP11, GNB3, CDCP1, WDR20, PLS1, GRM4, METTL21A, ITPRIPL1, NWD2, PRDM2, SLC39A11, HSP90B1, TIMM8B, NPIPA2,
TMEM129, NUDCD3, TFRC, SGTB, WDR90, SMIM8, GLRA3, ARHGEF16, SFXN4, STAG3, MT1HL1, OLFM1, RNF103-CHMP3, GUF1, FOLR2, SULT1A3, AVEN, SHC2, ERN2, CPNE2, DMGDH, DYRK1B, SDR9C7, ELL, SACK1G,
ZCCHC2, MVK, CYP11B1, TSSK3, KLHL34, SCARA3, FFAR2, PKNOX1, E2F1, IZUMO2, SECTM1, IL15RA, FKRP, COG5, TIMM10, DHCR7, NR0B1, C2CD2, PGLYRP1, PNPLA5, COX8C, RPF1, LAMA5, HTR3D, ARMCX5-GPRASP2,
HSP90AA1, RANGRF, ASB1, ASB6, TRIM37, SLC2A8, RHCG, CC2D1A, BRIX1, C3AR1, ACAP1, MCRIP2, TOGARAM1, DUS4L-BCAP29, GPR15LG, SLC68A1, CLEC18A, PCDHGA5, CHID1, SDE2, CD81, RNF145, TSNARE1, TMEM219, GIMAP5,
PNMA3, ZFP57, MED28, CAPN12, GGT6, SIM2, CYB561, ZNF775, PIWIL1, WDSUB1, C1QC, TAMM41, ZMYM1, MARCHF8, SLC33A2, DLGAP3, TAGLN, BTG1, VPS13C, RAB33A, ALOX12B, BOC, PCSK6, KRT32, KRT36,
SPATA17, TSPAN16, TPD52L3, KRT33B, KCTD10, CSF1R, IFI30, HOXA7, IP6K2, ZNF514, B4GALNT4, KBTBD7, CTXN2, PTPN23, FAHD2A, FBXO42, AADAT, RNF225, AEBP2, SERPINA9, OR52K1, SLC35C1, TMBIM1, SARM1, CLEC4D,
CPA4, PTRH1, FAM20A, SERINC3, TMEM205, TAC4, ZNF621, KIF21A, TPGS1, CYP1A1, UBE3B, ANKRD65, KNCN, FLNA, CST2, CUEDC1, CLIC3, ZNF2, A3GALT2, TMEM74B, MORC4, EVC2, MIA3, IL12B, PIP4K2A,
RABL3, ABHD1, ANKRD36, TBCC, FAM25G, TNRC6A, GPR42, ATL3, TUBAL3, PADI1, TTF2, NTNG2, CLN8, ARL4C, CTDSP2, PCBD2, NFE2, KRTAP13-4, POLR1D, SPDEF, GPT, HRC, DEAF1, RNASE3, PLA2G15,
BSPRY, SPON2, STK36, GSTT2, MPO, VSX1, ERC2, B3GNT4, TMCO5A, KRT76, PTK7, DDX28, GNAL, COPZ1, DLL4, LGI2, GTPBP4, TJP2, EDDM3B, SSTR2, SNX4, RSPO1, UCN2, NOL3, SLC16A2,
CACNA1A, PAX9, OGG1, REPS2, EDEM2, FREM3, MICALL2, DMAP1, RTN2, GAN, CD163L1, ISM1, EPS8L3, NXPH4, NANOS2, IKBKE, NPPC, COLEC11, MYO7B, RBM18, CD96, CST11, TALDO1, SLC22A15, RRP36,
SZRD1, PRKAG3, ACOT9, AMY1C, PTGDR2, TNFRSF18, PRPS1L1, CKM, PRSS12, STXBP5, IL27RA, SH3TC1, IFNL3, CRACR2B, PGA4, LTB, HTR3A, FCAMR, C1QA, SMTNL1, ADRB3, FTHL17, APOBEC3B, KRT84, MOSPD1,
HTRA2, SPI1, ADGRG6, MYH3, SND1, USP4, ZNF727, CAVIN3, PCNX4, TRARG1, TARS3, SPACDR, CENPVL3, PRR23E, CFAP107, SMIM43, HNRNPA1L3, GREP1, CIMAP1D, H2BC4, LIPT2-AS1, RAB4A-AS1, THSD8, SCYGR3, CHST7,
RLF, EIF4E1B, PSMB3, ADAM11, XRCC2, SPATA13, RIN1, SLC35F6, LGALS12, EEF1A2, AEN, ERCC6, SEL1L2, PSG6, DLX1, KLC3, CHST13, TAPBPL, DCTN5, MXRA7, LRRC10, WBP2, SNCB, TIPE1, DRD1,
TNFRSF21, ARPC5L, SCRN1, CALHM2, ZNF626, POM121L12, GLRX2, AMIGO1, TFB2M, CCL20, ACOX1, KRT4, RPIA, DHRS7B, BATF2, TBCB, APRT, CHAD, CYP2W1, PRKAR1A, SYTL1, ATP6V1C1, CNST, ANXA2, MMACHC,
RARRES2, SLC35E3, CTDSP1, IRX1, TMEM184A, GRM5, HOXB7, PRR29, ZFP82, UXT, CHDH, S100A8, NUDT19, PCGF2, RPL32, BIRC7, RBM4, CCT7, MED15, ESRRA, FAM90A1, NINJ2, SLBP, HIF1A, CCBE1,
FN3KRP, RNF166, PPP1R10, DPEP1, ZDHHC9, WFS1, LNX2, SYDE2, PALB2, CEP63, AKAP10, IMMT, COL20A1, HRH2, ELAC1, RAET1G, HHEX, RBBP7, GGT1, IRF3, FBXO44, CTU2, CENPA, TPTE, RNF113B,
KPRP, IL1R1, RAI14, PDPK1, CNTN3, TONSL, LEAP2, STMN4, SPCS1, CLDN19, SUDS3, USP3, ALDOC, NIBAN3, POLGARF, SPACA9, CLXN, PLPP4, ELOA2, SPEGNB, VMA22, POFUT4, SPG21, CDC37, GNS,
SMIM19, ABCB8, HELT, PCDHGA8, COX6A2, KLHL42, PCP2, SLC13A3, RHEBL1, ZSCAN2, TRIP6, NBPF3, BNIP3L, GEMIN5, RALB, DDX51, MDN1, UTP18, TET3, FGF6, DDX54, SGTA, ACTL7B, IGF2BP3, GNAT2,
CD2BP2, TRIM74, MCM7, CAMKV, ACTL8, ISOC2, UTP20, ARF6, RAB11FIP2, TAF8, OBP2A, GPHN, VPS33A, TMEM265, SEPTIN11, VXN, EZHIP, CTSF, IP6K1, CD55, ZNRF3, PPY, LRIG3, THAP8, CUTA,
TMEM116, WDR62, CEACAM1, STMN1, PIP4P1, ZCCHC24, KRT31, KRT34, KRT33A, XIRP1, PRR35, TCIRG1, ABTB2, FOXJ2, DMD, GALK1, LLGL1, SPG11, B4GALT7, PARL, PHYHD1, NEURL1B, PLXND1, LRRC74B, ANGPTL2,
SNX19, PRDM11, MMP26, PAM16, ASMT, NT5C2, F8A1, SP7, MED14, NPSR1, PERM1, PSD3, IER3, TNNI3, TRIM10, ADO, KRTAP10-11, ZNF90, ZDHHC14, AKR1D1, THPO, KCNG4, F8A2, TAF10, SDCBP2,
VSIR, SLF2, IFT70A, IFT70B, LOC107985101, TAF11L8, ACSS1, CLMP, KLHDC3, GLDN, OR8B8, NADK2, AFF4, CREB3L2, CNTLN, APOC1, DLL3, KRT38, ACCSL, CNPY1, BRDT, TMEM101, LRRC32, JMJD8, PHOSPHO1,
TMEM51, IER5L, TRIM29, C5AR2, TLCD1, ANHX, PPP1R3C, TCN2, CAMK2N2, SEC16B, ANXA2R, NR4A3, TENM2, PTK6, IRS1, FBXO5, DOCK6, RSPO2, NUDT9, TUBB4A, UNC13D, SERPINE2, LRRC8B, BCAR1, PIGM,
PVRIG, BRSK2, GLI4, SASH3, ARHGAP10, MLANA, SH3BP1, CCDC134, CNNM2, PUDP, TRIM3, CTAGE8, SCNN1A, ARL2, HSFX1, SERPINA2, HSPE1-MOB4, DHDDS, DFFA, MAGEA11, ERP27, SLC25A22, MAFA, HSPE1, ACY3,
S100A6, LRRC10B, ERN1, TNNT2, TRIP4, NAPSA, SYCP2, SLC25A19, SLC50A1, C1QTNF8, COASY, SLC25A6, NEURL2, LPIN2, VPS16, PARVA, PCLAF, ARSL, NKIRAS1, SLC7A5, UBE2Q1, MMP21, SLC23A1, SIRT1, SCO2,
RRAGB, GIGYF1, ATP7A, SLC25A31, POTEM, PGK1, BAX, FAM174C, KRTAP2-3, GSDMD, UPK1A, CT45A8, GGA2, NICN1, PPP1R27, ANKS1A, LAMB3, GPR142, MMS19, DAOA, ERVV-2, NAPEPLD, ADGRL1, COX5A, PHGR1,
NYX, TCAP, GTF2H4, FANCG, RPAIN, ITGB5, TMEM178B, SPANXA1, SPANXA2, KLK5, FBXL20, THYN1, KLK12, DOCK2, HRCT1, OCIAD2, SH3GLB2, TBXA2R, SLC29A2, TBC1D9B, SIGIRR, MTIF3, CALHM1, HPD, MIEF2,
GCH1, SPANXD, KLHL9, LYG2, ARNT2, PSMD2, IKBKG, DNAJB13, GNA15, NACAD, ACBD7, MRPL48, DTWD2, DOC2A, OR3A2, ZKSCAN7, HMOX2, PRSS50, SLC27A2, ARHGEF2, ZNF212, IPO8, CMPK2, FUT3, SVIL,
FLCN, RASEF, CCNK, TGM7, INPP5K, ZNF165, NLRP1, BOD1L2, CD33, ACAD8, HIGD1C, SETD3, BTBD16, HIRIP3, MTHFD2L, S100A7A, WIZ, ASS1, NPTX1, SLC39A13, MPZ, PHPT1, AAMP, CNOT6L, GPAA1,
MUC20, MISP, WNT8B, GDE1, TMEM123, TMEM89, MCOLN2, RLN1, RAB25, LCN10, TNS1, RHPN2, GNAT1, ZNF550, RPL26L1, PCDH1, PTGER1, GUCY2F, SUSD3, PLXNB1, ORAI2, SLC30A2, STAU1, RPLP2, ARHGAP33,
DET1, AP1M2, BCS1L, CABLES2, EMC10, GLYAT, PPFIA1, MBLAC1, OCEL1, PPBP, DDIT4L, SPINK2, PLIN1, MOCS1, SPAM1, ACTG2, PI16, FAM180A, JTB, NVL, LAX1, ECT2, TNFRSF13B, GRHL2, GJA4,
PIGO, GPR3, RNF151, RNPEPL1, CPNE6, ISM2, ATP13A2, E2F2, FOXD4, PTPRK, INO80E, SPDYE18, GLYCTK, NUBP2, GOLGA6L9, TMEM233, IL3, HBQ1, MYH16, SLC9A7, IFNL1, RASAL1, SLC12A7, FOXI3, RBM44,
CHEK2, ST20-MTHFS, SOAT1, CNGA4, TAF11, TMPRSS4, LPIN3, KLHDC7B, CREBBP, AKNA, SEMA4D, BZW2, VN1R4, MYO5B, NUP42, INTS14, SELENOI, REXO5, CSTPP1, GARIN5A, FHIP1B, CGB3, GARIN2, IHO1, SYSRN,
DUSP13B, FAM90A23, SPEM3, SMIM47, FAM236C, FAM90A7, ARLN, FAM90A12, OR1R1, FAM90A11, FAM90A24, FAM90A22, ITGA4, CPEB3, ERGIC2, ERGIC3, GSDMB, OIP5, MSMB, FOXS1, MARCO, EPB41L3, FAM151A, IL27, AHRR,
HDDC3, RIN3, RAB6B, ADGRL4, PDXK, ALG2, KRTAP10-6, IGSF10, CHMP6, PGPEP1, GPC2, LOXHD1, DCD, CALCOCO2, CDK2AP2, PSG9, FANCC, GPR68, PRPH2, KLC4, NTN4, SCNN1B, EPHA1, IGSF1, IGSF3,
APOBEC2, AQP12B, PTH2R, KLK6, KLK9, MDGA1, FDFT1, DENND1C, ADARB1, SEC14L6, SEC14L4, IL1B, KRT6B, KRT6C, MUC16, CGB7, ATP6V1E1, PROSER2, DOCK11, NPFFR1, ABTB1, CDK11A, CDK11B, SCRN2, LHFPL2,
RARA, NRK, PRAMEF12, CYP1A2, PKHD1L1, AP3M1, AQP4, GLRX5, KLHL6, KLHL3, HEATR5B, CEBPE, LCNL1, RAB40B, ERICH5, ERICH3, MRGPRE, CYP2R1, GAB3, KRTAP5-10, AKR1B15, PRKACG, CCL24, POC1B-GALNT4, HVCN1,
IL17REL, EBF3, FOXH1, LRCOL1, CABP2, CDCA7L, AURKB, PITPNB, NHERF1, GABRD, CMTM4, FUZ, OMP, FCN3, PDCD11, MPV17, PRSS58, PACRGL, NTSR1, C1RL, LRRFIP1, CROCC2, PSORS1C1, AP1S3, FUT6,
NAE1, ETS2, RNF222, GLT6D1, COL5A3, EIF3C, KCNH6, KCNH1, DMRTC1, IL10RA, GPATCH11, LRRC31, CLCNKA, PTPN6, PTPN4, EIF3CL, GLMP, HMGB2, PDE10A, DIDO1, PADI3, PPP1R35, PYGM, PGM3, SBK1,
DNAH5, CSTF1, ACSM2A, KRTAP9-8, DCAF15, POLE, GALNT8, KIF19, CORIN, MSRB1, HAX1, CLEC2L, GIT2, NPC1L1, PSD4, ORMDL3, FCGR3B, OGFOD3, DHRS1, MAP3K9, MAST3, PANO1, DGKD, CNDP2, LHX6,
FLOT2, EMC3, RAMP2, DCLRE1A, OR56A5, DSCAM, INTS1, KLLN, FBXL15, KISS1R, PRAMEF9, MYO1F, CHD8, BCAT2, B3GNT7, KRT79, HYPK, PRKAA2, NCCRP1, RNF2, MSANTD3-TMEFF1, ACTR2, KHDRBS2, GNRH2, ATMIN,
RIMBP3B, NUDCD2, NUDT18, BRCA2, ATP8B1, DPPA5, NES, PLP2, CPSF7, RLN3, DNAJB11, PAEP, CSNK1E, KCNIP2, KCNIP1, METTL23, OR1L8, FSCN3, RDH11, CACNG1, DEFB124, B3GALT5, KATNA1, EIF6, ANKRD12,
MEA1, ARSJ, CRYL1, FBXO3, HECTD4, KDM6B, DIRAS2, ATP1B2, DLAT, FABP6, SEC61B, DOCK3, BCL7A, LRG1, NOL9, CD300C, MEF2C, EPHX3, RPLP0, CACNA1H, BMP8B, AIFM3, REPS1, CCDC146, CCDC148,
GJB2, CCL7, MCM5, CYP4A11, MED7, FDXR, IQCK, MYBPC2, LIMA1, RIMBP2, CASP4, KCNB1, CNTNAP4, G3BP2, HES3, PKP4, RAB19, SCOC, MUC1, PGAM4, FABP1, PPP1R9B, RSPH6A, KLRK1, SEMA6B,
CUTC, LRRC8A, JAG2, NPAP1, ARAP2, CRTC3, SDHAF2, ENPP5, RNF11, FAM187B, KRTAP10-10, QPRT, HDHD3, CDK5RAP2, ANOS1, CES2, SAC3D1, OR2A25, PCOLCE, NCAN, HINT2, OR2A5, IZUMO4, IFITM2, KIAA0232,
CAPN10, CDX4, LYRM9, GNAI2, PRB2, PTPRA, MAP1LC3A, DEFB1, CLDN2, CLDN5, MAGEB2, NXPE3, EDAR, FOSL1, ESM1, AGK, OLA1, PSAPL1, PTP4A3, OR4F6, PRKCG, PHLPP2, PPIL6, FGGY, NHLRC2,
MYH10, MOB3A, PRRT3, NHSL1, NDUFAB1, ADGRB1, MYOG, ARMS2, CLSTN1, ID3, ID1, MRPL30, PPOX, RBM47, GINS1, RMND5B, FGFBP3, FYTTD1, FOXD4L5, RNF181, ABR, ATP4B, FAM228A, CNOT11, MAGI1,
RASD2, RASD1, FOXC2, RPL29, ACSL5, ATCAY, ANO8, APOBEC3D, APOBEC3G, FAM47A, MTFP1, CNIH2, ASPNAT, HEY2, PLEKHA2, RIPK4, RCAN2, KIF13B, FAM13C, MT4, CD2AP, BTBD6, PSPN, CAVIN2, ATP5MK,
CIAO2B, SARS1, GPAT3, ALPG, PLPP3, HEXD, MICOS10, PALS1, ANKRD40CL, BNIP5, CIROP, DEUP1, LRMDA, H1-8, CCDC197, CPHXL, CCDC200, SELENOV, PNMA8C, CIMAP3, DAAM2-AS1, SCYGR10, MLDHR, KPLCE, SCYGR2

Link: https://ncbi.nlm.nih.gov/gene/344018
